Organism: Homo sapiens
Source: ChEA3 tissue library, urinary
Content: genes co-expressed with the factor in samples of this tissue

Co-expressed genes (300):
MAPT, KMO, LMO2, MYOM2, RP11-552E4.3, CDADC1, IDH3G, QDPR, GPHN, ARX, RP11-863K10.4, HNF4A, MARCHF4, CYP26B1, PDK2, HMGCL, FOLH1, SLC27A2, ALDH8A1, SERTM1, NEU4, BAIAP2L2, AKR1A1, TINAG, SLC4A4,
PAH, DTNBP1, MSRA, PPP1R16B, AC073135.3, APBB1, VAX1, NEUROD6, ABHD6, RNF182, FRG2FP, GSC, OR4E2, RP11-552J9.11, KRT40, ACOT12, SPPL2C, RP13-16H11.9, RP13-77O11.8, SSX15P, GRM2, GRP, ADGRA1, SHISA7, TBC1D13,
C1QL2, A1CF, SLC34A1, NKX2-2, ADRA1D, PCDH8, DKK2, RP11-728L1.1, LMX1A, RP11-552J9.9, ST3GAL3, KRTAP4-11, PRAC1, FAHD1, GRAMD1B, OR4E1, KCNK18, PLPBP, AP2A2, TRIM3, SLC18A3, ASB9, SLC5A11, EXOC3L1, FCGRT,
PC, STMN4, EHD1, LOXHD1, UGT3A2, RPSAP53, ALDOB, TMEM150A, FMO1, FFAR3, SARDH, PAX7, HSD17B8, GSTM3P1, MAF, ADARB2, AMER2, FAM167A, GATM, CLTRN, USH1C, RAB3IL1, GK, MLXIPL, AKR7A2,
SLC25A42, SPHKAP, THA1P, ATP6V1B2, SLC7A9, GRK5, ASS1, SOX1, RAB11FIP3, TMEM114, TPTE2, TMEM174, HABP4, VIL1, DRD2, SLC16A9, IFFO1, TSHZ1, ESD, SLC23A1, DOC2GP, RP13-34L8.7, DLG2, KL, FRG2C,
LDHD, OIT3, SLC36A2, SSX19P, RCN3, SSX2B, NOX4, CHDH, MIOX, SLC13A3, TMEM215, ALDH6A1, SLC6A13, ARPP21, CLYBL, AQP11, KHK, SLITRK1, RPL7AP64, AGXT2, CEACAM21, DMGDH, TRMT9B, ACAT1, DNAJC6,
PCDH17, SLC1A1, GPD1, SLC5A12, MLC1, STEAP1, ECI2, TRPV4, CALML4, DDC, EGR4, ACE, FOLH1B, SLC7A7, SAMD14, SSX3, NTRK1, PKLR, MTHFS, RGL1, GNAI2, CTC-327F10.1, G6PC1, TTC38, SLC47A1,
GOT1L1, SEMA3G, CAMK1, MICU1, OGDH, TSPAN18, CRYM, DLST, ACSM2A, SLC22A8, GLYAT, GSTA7P, GSTA2, HSPA8P1, TEK, NHERF4, DAO, UBB, PDE2A, EPB41L3, ZFYVE1, ALAD, SLC39A5, SCRN2, PCK1,
SLC16A11, TAFA5, GPR42, SLC22A6, UPB1, PEPD, SH3GL2, DNAJB12, XPNPEP2, ACSM2B, HPD, USP2, ACADL, PCCB, REEP1, MAP1LC3A, HNF1A, KLHL32, HAO2, PHYHIPL, CIDEB, ASPDH, ACTN2, GAS2, NDUFS4,
ENPP1, SLC6A19, KCNK10, MRO, TLN2, FZD4, SLC22A7, SHANK1, ECHS1, TCEAL6, HAAO, SLC22A11, ABCC6, GLYATL1, DPEP1, TKFC, HYI, SUGCT, CTXN3, RGS3, ACOX2, PBLD, FAM151A, GJB1, ACOT7,
ENPP6, SLC17A1, PTH1R, ACBD4, TOX2, AC255361.1, SHMT1, HADH, RENBP, SLC28A1, DRC4, ANPEP, PNMA6A, PIPOX, SLC25A20, MCUR1, ARHGAP24, PANK1, WLS, PRODH2, SLC7A8, MAPK4, CRYL1, EPM2A, AGMAT,
DIO1, MGAM, AUH, PLG, SSTR1, SLC16A2, BEND5, AFM, KLHDC2, PROZ, KRTAP10-6, MDH1, SMPD1, ANKS4B, SLC25A4, AIFM1P1, ANKRD18DP, RGN, TMT1B, LIN52, GSTA1, GPR142, IDH2, NDUFV1, TMEM176A

Transcription factor: DPF3 (double PHD fingers 3)
